Organism: Mus musculus
Source: MSigDB 2026.2.Mm, GO biological process

Members (20):
- Acd (adrenocortical dysplasia)
- Ctc1 (CTS telomere maintenance complex component 1)
- Dcp2 (decapping mRNA 2)
- Exosc10 (exosome component 10)
- Gnl3l (guanine nucleotide binding protein nucleolar 3 like)
- Hnrnpa1 (heterogeneous nuclear ribonucleoprotein A1)
- Hnrnpu (heterogeneous nuclear ribonucleoprotein U)
- Nat10 (N-acetyltransferase 10)
- Pif1 (PIF1 5'-to-3' DNA helicase)
- Pinx1 (PIN2/TERF1 interacting, telomerase inhibitor 1)
- Pml (promyelocytic leukemia)
- Pot1a (protection of telomeres 1A)
- Pot1b (protection of telomeres 1B)
- Stn1 (STN1, CST complex subunit)
- Ten1 (TEN1 telomerase capping complex subunit)
- Tent4b (terminal nucleotidyltransferase 4B)
- Terf1 (telomeric repeat binding factor 1)
- Terf2 (telomeric repeat binding factor 2)
- Tinf2 (Terf1 (TRF1)-interacting nuclear factor 2)
- Trp53 (transformation related protein 53)

Set: GOBP_NEGATIVE_REGULATION_OF_TELOMERE_MAINTENANCE_VIA_TELOMERASE
negative regulation of telomere maintenance via telomerase
Exact source: GO:0032211
